# post-translational protein targeting to membrane, translocation

Organism: Aspergillus nidulans FGSC A4
Source: Gene Ontology annotations
Aspect: biological process
Evidence codes: IBA biological aspect of ancestor; IEA electronic annotation

The process in which a protein translocates through the ER membrane posttranslationally.

Genes annotated directly (5):
- ANIA_07721 (translocon subunit SEC61): involved in, IBA; IEA
- ANIA_04589 (translocon subunit SSS1): involved in, IBA
- ANIA_01442 (Sec63 complex subunit SEC66): involved in, IBA; IEA
- ANIA_06269 (Sec62 family protein translocation protein): involved in, IBA
- ANIA_00417 (protein sec61): involved in, IBA

Identifier: GO:0031204
Synonyms: posttranslational protein membrane targeting, translocation; posttranslational protein targeting to membrane, translocation; protein translocation during posttranslational protein targeting to membrane
Parent terms: is a intracellular protein transmembrane transport; part of post-translational protein targeting to endoplasmic reticulum membrane
